# PMC10236829-12885 2023 10961 MOESM5 ESM.pdf-19-SATB1 SATB1

Organism: Homo sapiens
Source: Enrichr library Rummagene transcription factors
Set type: gene sets mined from supplementary tables of open-access papers
Resource: https://rummagene.com/

Genes (11):
- AMH (anti-Mullerian hormone)
- BRD4 (bromodomain containing 4)
- CCNK (cyclin K)
- FOXO3 (forkhead box O3)
- KRAS (KRas proto-oncogene, GTPase)
- LRP6 (LDL receptor related protein 6)
- NELFCD (negative elongation factor complex member C/D)
- STAT3 (signal transducer and activator of transcription 3)
- TMPO (thymopoietin)
- ZBED6 (zinc finger BED-type containing 6)
- ZNF652 (zinc finger protein 652)

Study: PMC10236829
